endothelin receptor activity
Gallus gallus, Gene Ontology annotations

Combining with endothelin and transmitting the signal across the membrane by activating an associated G-protein; promotes the exchange of GDP for GTP on the alpha subunit of a heterotrimeric G-protein complex.

Identifier: GO:0004962
Parent terms: is a G protein-coupled peptide receptor activity
Aspect: molecular function
Evidence codes: IBA biological aspect of ancestor; IEA electronic annotation

Genes annotated directly (3):
- EDNRB2 (endothelin receptor B subtype 2): enables, IEA; IBA
- EDNRB (endothelin receptor type B): enables, IEA; IBA
- EDNRA (endothelin receptor type A): enables, IEA
